Transcription factor: FOXB2 (forkhead box B2)
Species: Homo sapiens
Database: ChEA3, GTEx co-expression library
Content: the 300 genes whose expression follows the factor's most closely across GTEx samples

Co-expressed genes (300):
AVP OXT OTP RTL1 PCSK1 SCGN INSM2 PNMA6F CNGB1 VAT1L CALCR TRH TACR3 ACHE RADX CALY TMEM255A AIRE ZCCHC12 HAP1 TMEM196 CRH TMEM114 PLPP4 DIRAS3
FNDC9 TUBB3 CALCB SMIM17 INPP5F DLX1 NAP1L5 LHX5 GLRA1 CENPVL3 NGB PNMA5 ECE2 PEG3 UCHL1 SST B4GAT1 RTP5 MCHR1 TMEM17 SLC17A6 TMEM130 TRPC5 MAGEL2 LINC01166
ECEL1 VWC2L SCN9A VSTM5 SCG2 RAB3C CXXC4 NPSR1 DNER SLC22A17 PNMA2 NPY2R PEG10 SYNGR3 CD200 CARTPT LINC00237 FEZF1 ELAVL4 CBLN4 GNG2 PABPC1L2B LY6H LRRC55 KBTBD6
KCNC4 PODXL2 ATP6V1A PRDM12 ADCYAP1 SCOC SNCG SMIM10L2B GABRA3 NMS INA ZNF804A GLRA2 GPRASP2 UNC5D CALB2 TM2D3 NAP1L3 BSCL2 GNG4 GRM7 ATP1A3 PSMD10 PNMA8B VGF
TMEM35A SCN3A BEX1 SGSM1 NECAP1 PPP1R17 TERF2IP SLC6A15 GRIN2D KNCN KLHDC10 CENPVL1 CAPRIN2 C1QL4 PABPC1L2A STMN2 PNMA8A CDS2 PITHD1 SEC61A2 MANEAL SEZ6L SARAF TCEAL7 SV2C
TUBA1A SMIM18 RAB3B CELF6 SNX10 STARD3NL VMA21 MLLT11 FBLL1 GPR45 SLC26A11 KIF21A MAP2 LINC02525 TSPYL4 PGM2L1 BSX PTPRN FOXB1 HCRTR2 MOAP1 SNU13 SOX1 TMED8 GABRG2
RFK MAGEE1 PAK3 ATCAY LINC01930 ANKRD34C ATP13A2 ERAS SLC7A14 NPVF GET1 C22orf42 MORN4 DCLK1 ZNF890P DNAJC6 EFNB3 SELENOT TMEM59L ELAVL2 TMIE IRS4 DCAF12L2 BEX4 MAGEH1
SLC9A6 ZBTB8B PNMA3 CCDC184 ACOT7 NRG1 RHBDD2 NHLH2 GRIN3A SYT6 NDN SOX3 NRSN1 TUBB2A PRKACB ASIC2 FNDC10 BEX5 GABRG3 PREPL BRINP3 INSYN2A CASD1 SOX11 TMEFF2
BEX3 LUZP2 POU3F2 HACD3 CAMK2N2 KLHL1 PCDH19 VSTM2A CSMD3 ABCG2 SMIM10L2A PTPRN2 HMGCLL1 LASP1NB ADGRA1 NALF1 DLX2 CLSTN3 PRDM13 ZDHHC22 OPRK1 MAGED4 KIF3A GABARAPL2 ATP6V1B2
NDFIP1 MEAF6 HSDL1 CTXN2 YWHAG LINC01561 SYT13 SERINC1 SIM1 MAP9 ZCCHC18 EID2B GALNT16 KIFAP3 DACH2 TCEAL6 QRFPR PRMT2 LINC02136 PHYHIPL ACYP1 GAP43 RUFY3 HSPA13 CAMTA1
RTP1 MC4R CCDC28A LRP8-DT DYNLT3 SORCS3 CSMD2 CNTNAP5 MAGED4B GAD1 SEZ6L2 APBA1 DCX B3GAT2 PIRT AP3M2 PTPRO G3BP2 MAGEE2 NORAD GPR85 UHMK1 PDZD11 TMEM179 NKIRAS1
PRPS1 NSG2 GRIK1 CADPS SV2A MAPRE3 MAP2K4 VPS35 SYP B3GALNT1 NLRP1 NKRF SUSD1 EPDR1 FAM169A OR12D1 NMUR2 LIMK1 USP11 CNTNAP2 FAIM2 BEX2 FEZF1-AS1 SOX14 PRKAR1B
